DHDH (Homo sapiens): relations recorded in curated interaction databases

DHDH interacts with AP3M2 (BioGRID) [PMID 33961781]; ARHGEF4 (BioGRID) [PMID 33961781]; ARMCX5 (BioGRID) [PMID 33961781]; ATRN (BioGRID) [PMID 33961781]; B3GNT2 (BioGRID) [PMID 33961781]; BLTP2 (BioGRID) [PMID 33961781]; CCDC12 (BioGRID) [PMID 26186194]; CCDC47 (BioGRID) [PMID 33961781]; CCP110 (BioGRID) [PMID 33961781]; CDC42EP1 (BioGRID) [PMID 33961781]; DNAJB2 (BioGRID) [PMID 33961781]; EIF2AK4 (BioGRID) [PMID 33961781]; EIPR1 (BioGRID) [PMID 33961781]; FAM91A1 (BioGRID) [PMID 33961781]; GGT7 (BioGRID) [PMID 33961781]; GTF3C2 (BioGRID) [PMID 33961781]; HK2 (BioGRID) [PMID 33961781]; HKDC1 (BioGRID) [PMID 33961781]; HSPA1A (BioGRID) [PMID 33961781]; HSPA1B (BioGRID) [PMID 33961781]; HSPA2 (BioGRID) [PMID 33961781]; HSPA7 (BioGRID) [PMID 33961781]; HSPA8 (BioGRID) [PMID 33961781]; ICAM1 (BioGRID) [PMID 33961781]; INTS11 (BioGRID) [PMID 33961781].
DHDH interacts with MADD (BioGRID) [PMID 33961781]; MAGED2 (BioGRID) [PMID 33961781]; MAP1S (BioGRID) [PMID 33961781]; MTO1 (BioGRID) [PMID 33961781]; MYO19 (BioGRID) [PMID 33961781]; NACC2 (BioGRID) [PMID 33961781]; NFXL1 (BioGRID) [PMID 33961781]; POLD3 (BioGRID) [PMID 33961781]; PPIP5K1 (BioGRID) [PMID 33961781]; PPOX (BioGRID) [PMID 33961781]; RNF214 (BioGRID) [PMID 33961781]; SBF1 (BioGRID) [PMID 33961781]; SENP5 (BioGRID) [PMID 33961781]; SKIC3 (BioGRID) [PMID 33961781]; TSC22D1 (BioGRID) [PMID 26186194]; TUBA1A (BioGRID) [PMID 33961781]; TUBA1C (BioGRID) [PMID 33961781]; TUBA4A (BioGRID) [PMID 33961781]; TUBB (BioGRID) [PMID 33961781]; TUBB8 (BioGRID) [PMID 33961781]; WDR59 (BioGRID) [PMID 33961781]; ZNF185 (BioGRID) [PMID 33961781]; ZNG1C (BioGRID) [PMID 33961781].